new mitotic spindle pole body
Candida parapsilosis CDC317, Gene Ontology annotations

The spindle pole body that is formed by spindle pole body duplication, and to which proteins involved in mitotic exit signaling (for example, the septation initiation network in fission yeast) localize.

Identifier: GO:0071958
Synonyms: new SPB
Parent terms: is a mitotic spindle pole body
Aspect: cellular component
Evidence codes: IEA electronic annotation

Genes annotated directly: located in, IEA (5):
- CDC15 (serine/threonine protein kinase)
- CDC28 (cyclin-dependent serine/threonine-protein kinase)
- CLB2 (B-type cyclin)
- CPAR2_602210 (uncharacterized protein)
- MOB1 (Mob1p)
